Cell type: Satellite cells, Diaphragm
Species: Mus musculus
Database: singleCellBase
Papers: Single-cell transcriptomics of 20 Mouse organs creates a Tabula Muris
Tissue: Diaphragm

Markers, PMID 30283141 (4):
- Myf5 (myogenic factor 5)
- Myod1 (myogenic differentiation 1)
- Pax3 (paired box 3)
- Pax7 (paired box 7)
